CCNL2
Homo sapiens, miEAA, miRTarBase mature

microRNAs (16):
hsa-miR-1468-3p, hsa-miR-218-5p, hsa-miR-222-5p, hsa-miR-26b-5p, hsa-miR-27a-3p, hsa-miR-27b-3p, hsa-miR-3120-3p, hsa-miR-4668-3p, hsa-miR-512-5p, hsa-miR-548aj-5p, hsa-miR-548aw, hsa-miR-548f-5p, hsa-miR-548g-5p, hsa-miR-548x-5p, hsa-miR-5582-3p, hsa-miR-8063
